Phenotype: resistance to chemicals: increased (doxorubicin)
Species: Saccharomyces cerevisiae S288C
Database: Saccharomyces Genome Database phenotype annotations
Parent terms: is a resistance to chemicals: increased

Genes whose perturbation gives this phenotype (68):
- AFT2 (Aft2p): null, homozygous diploid, competitive growth PMID:16738548
- AKL1 (serine/threonine protein kinase AKL1): overexpression, classical genetics PMID:17178891; overexpression, classical genetics PMID:26690737; overexpression, homozygous diploid PMID:26690737; 1 more
- ARD1 (peptide alpha-N-acetyltransferase complex A subunit ARD1): null, homozygous diploid, competitive growth PMID:16738548
- ARP8 (Arp8p): null, homozygous diploid, competitive growth PMID:16738548
- CAN1 (arginine permease CAN1): overexpression, classical genetics PMID:26690737; overexpression, homozygous diploid PMID:26690737
- CKA2 (casein kinase 2 catalytic subunit CKA2): null, homozygous diploid, competitive growth PMID:16738548
- CLN1 (cyclin CLN1): overexpression, classical genetics PMID:22129752; overexpression, systematic mutation set PMID:22129752
- CLN2 (cyclin CLN2): overexpression, classical genetics PMID:22129752; overexpression, systematic mutation set PMID:22129752
- CUE5 (ubiquitin-binding protein CUE5): overexpression, classical genetics PMID:26690737; overexpression, homozygous diploid PMID:26690737
- DPH1 (2-(3-amino-3-carboxypropyl)histidine synthase): null, homozygous diploid, competitive growth PMID:16738548
- DSS1 (exoribonuclease II): null, homozygous diploid, competitive growth PMID:16738548
- EAF7 (Eaf7p): null, homozygous diploid, competitive growth PMID:16738548
- EFT2 (elongation factor 2): null, homozygous diploid, competitive growth PMID:16738548
- ELO2 (fatty acid elongase ELO2): null, homozygous diploid, competitive growth PMID:16738548
- ELO3 (fatty acid elongase ELO3): reduction of function, systematic mutation set PMID:34663920
- END3 (End3p): null, homozygous diploid, competitive growth PMID:16738548; null, classical genetics PMID:17178891
- EPS1 (protein disulfide isomerase EPS1): null, homozygous diploid, competitive growth PMID:16738548
- ERG13 (hydroxymethylglutaryl-CoA synthase): overexpression, classical genetics PMID:22129752; overexpression, systematic mutation set PMID:22129752
- IES2 (Ies2p): null, homozygous diploid, competitive growth PMID:16738548
- LCB3 (sphinganine kinase LCB3): null, homozygous diploid, competitive growth PMID:16738548
- LSB3 (Lsb3p): null, homozygous diploid, competitive growth PMID:16738548
- MDM35 (Mdm35p): null, homozygous diploid, competitive growth PMID:16738548
- MET22 (3'(2'),5'-bisphosphate nucleotidase): null, homozygous diploid, competitive growth PMID:16738548
- MLP1 (Mlp1p): null, systematic mutation set PMID:17234788
- MRH4 (ATP-dependent RNA helicase): null, homozygous diploid, competitive growth PMID:16738548
- MRP2 (mitochondrial 37S ribosomal protein uS14m MRP2): null, homozygous diploid, competitive growth PMID:16738548
- MRP21 (mitochondrial 37S ribosomal protein bS21m MRP21): null, homozygous diploid, competitive growth PMID:16738548
- MRP51 (mitochondrial 37S ribosomal protein bS1m MRP51): null, homozygous diploid, competitive growth PMID:16738548
- MRPL33 (mitochondrial 54S ribosomal protein uL30m MRPL33): null, homozygous diploid, competitive growth PMID:16738548
- MRPL7 (mitochondrial 54S ribosomal protein uL5m MRPL7): null, homozygous diploid, competitive growth PMID:16738548
- MSD1 (aspartate--tRNA ligase MSD1): null, homozygous diploid, competitive growth PMID:16738548
- MYG1 (Myg1p): null, homozygous diploid, competitive growth PMID:16738548
- NFI1 (SUMO ligase NFI1): null, systematic mutation set PMID:17234788
- NPR2 (nitrogen permease regulating protein NPR2): null, classical genetics PMID:12869630
- NST1 (Nst1p): null, homozygous diploid, competitive growth PMID:16738548
- NUP60 (FG-nucleoporin NUP60): null, systematic mutation set PMID:17234788
- PAC10 (tubulin-binding prefolding complex subunit PAC10): null, homozygous diploid, competitive growth PMID:16738548
- PDR5 (ATP-binding cassette multidrug transporter PDR5): overexpression, classical genetics PMID:26690737; overexpression, homozygous diploid PMID:26690737
- PDX3 (pyridoxamine-phosphate oxidase PDX3): null, homozygous diploid, competitive growth PMID:16738548
- PET130 (Pet130p): null, homozygous diploid, competitive growth PMID:16738548
- PIN2 (Pin2p): null, homozygous diploid, competitive growth PMID:16738548
- PRK1 (serine/threonine protein kinase PRK1): overexpression, classical genetics PMID:17178891
- ROF1 (Rof1p): overexpression, classical genetics PMID:26690737; overexpression, homozygous diploid PMID:26690737
- RPB2 (DNA-directed RNA polymerase II core subunit RPB2): reduction of function, systematic mutation set PMID:34663920
- RPD3 (histone deacetylase RPD3): reduction of function, systematic mutation set PMID:34663920
- RPL19B (60S ribosomal protein eL19 RPL19B): reduction of function, systematic mutation set PMID:34663920
- RPL40B (ubiquitin-60S ribosomal protein eL40 RPL40B fusion protein): null, homozygous diploid, competitive growth PMID:16738548
- RPS30A (40S ribosomal protein eS30 RPS30A): null, homozygous diploid, competitive growth PMID:16738548
- RPS30B (40S ribosomal protein eS30 RPS30B): null, homozygous diploid, competitive growth PMID:16738548
- RRG7 (Rrg7p): null, homozygous diploid, competitive growth PMID:16738548
- RTR1 (RNA polymerase II subunit B1 CTD phosphatase RTR1): null, homozygous diploid, competitive growth PMID:16738548
- SIZ1 (SUMO ligase SIZ1): null, systematic mutation set PMID:17234788
- SLA1 (cytoskeletal protein-binding protein SLA1): null, homozygous diploid, competitive growth PMID:16738548; null, classical genetics PMID:17178891; reduction of function, systematic mutation set PMID:34663920
- SQS1 (Sqs1p): reduction of function, systematic mutation set PMID:34663920
- SSL2 (TFIIH/NER complex ATPase/helicase subunit SSL2): overexpression, classical genetics PMID:14741713; overexpression, classical genetics PMID:15141027; reduction of function, classical genetics PMID:15141027; 1 more
- SSN3 (cyclin-dependent serine/threonine protein kinase SSN3): null, homozygous diploid, competitive growth PMID:16738548
- THI6 (bifunctional hydroxyethylthiazole kinase/thiamine-phosphate diphosphorylase): null, homozygous diploid, competitive growth PMID:16738548
- TPP1 (polynucleotide 3'-phosphatase): null, homozygous diploid, competitive growth PMID:16738548
- TRF5 (non-canonical poly(A) polymerase TRF5): null, homozygous diploid, competitive growth PMID:16738548
- UBA2 (E1 ubiquitin-activating protein UBA2): conditional, classical genetics, permissive temperature (25°C) PMID:17234788
- UBC9 (E2 SUMO-conjugating protein UBC9): conditional, classical genetics, permissive temperature (25°C) PMID:17234788
- UIP3 (DUP240 family protein UIP3): null, systematic mutation set PMID:17234788
- ULP1 (SUMO protease ULP1): conditional, classical genetics, permissive temperature (25°C) PMID:17234788
- ULP2 (SUMO protease ULP2): conditional, classical genetics, permissive temperature (25°C) PMID:17234788
- VPS74 (Vps74p): reduction of function, systematic mutation set PMID:34663920
- YGL072C: null, homozygous diploid, competitive growth PMID:16738548
- YME1 (i-AAA protease YME1): null, homozygous diploid, competitive growth PMID:16738548
- YML094C-A: null, homozygous diploid, competitive growth PMID:16738548
